Organism: Schizosaccharomyces pombe
Source: PomBase single-locus phenotype annotations

Genes whose perturbation gives this phenotype (8):
- cdc8 (tropomyosin): cdc8-E104A (amino_acid_mutation, Not assayed or wild type, microscopy) PMID:28410370; cdc8-R121A (amino_acid_mutation, Not assayed or wild type, microscopy) PMID:28410370
- fus1 (formin Fus1): fus1delta (deletion, microscopy) PMID:29453312; fus1delta (deletion, microscopy) PMID:41335110; fus1deltaIDR (partial_amino_acid_deletion, Not assayed or wild type, microscopy) PMID:41335110
- map3 (pheromone M-factor receptor Map3): map3-dn9 (partial_amino_acid_deletion, Not assayed or wild type, microscopy) PMID:29453312
- myo51 (myosin type V): myo51delta (deletion, microscopy) PMID:28410370
- myo52 (myosin type V): myo52delta-tail (partial_amino_acid_deletion, Not assayed or wild type, microscopy) PMID:41335110
- rgs1 (G-protein-signaling regulator Rgs1): rgs1delta (deletion, microscopy) PMID:29453312
- rng8 (protein Rng8): rng8delta (deletion, microscopy) PMID:28410370
- rng9 (protein Rng9): rng9delta (deletion, microscopy) PMID:28410370

Further genes annotated to more specific terms (2):
acp1, acp2

Phenotype: abnormal protein localization to actin fusion focus
A cell phenotype in which the localization of a protein to the actin fusion focus is abnormal.
Identifier: FYPO:0006503
Synonyms: abnormal protein localisation to actin fusion focus
Parent terms: is a abnormal protein localization during mating
Child terms with annotated genes: increased protein localization to actin fusion focus (3); decreased protein localization to actin fusion focus (7)
